Mzf1 (myeloid zinc finger 1)
Mus musculus, DoRothEA, low-confidence levels D and E

Confidence scale: A (highest, curated) to E (lowest, predicted from motifs or co-expression)

Confidence E, negative mode of regulation (2):
Mmp2 Tert

Confidence E, positive mode of regulation (972):
0610030E20Rik, 1700008O03Rik, 1700030K09Rik, 1700102P08Rik, 2310011J03Rik, 2310033P09Rik, 2510039O18Rik, 2610028H24Rik, 3110040N11Rik, 4933424G06Rik, 6820408C15Rik, A1bg, AA986860, Aaas, Aars2, Abcb6, Abcb8, Abcc10, Abcc5, Abhd16a, Abtb1, Acad10, Acad12, Acadvl, Acap3,
Acbd4, Acin1, Acsf3, Acta1, Acvrl1, Adamts13, Adamts17, Adamtsl2, Adamtsl4, Adck1, Adck5, Adcy6, Adgra3, Agbl2, Aifm3, Airim, Ajm1, Akt2, Aldoa, Aldoart1, Aldoart2, Alkbh6, Alms1, Alox5ap, Anapc2,
Anapc4, Anapc5, Ankk1, Ankrd13b, Ankrd13d, Ankrd24, Anks3, Anks6, Ano8, Anp32a, Ap1g2, Ap4b1, Ap4m1, Apba3, Apbb3, Apoa1, Arfgap1, Arfgef2, Arhgap33, Arhgap45, Arhgdig, Arhgef1, Arid5b, Arl6ip4, Armc5,
Arrdc1, Arsa, Asb2, Ascc2, Asic3, Aspscr1, Atat1, Atf6b, Atg16l2, Atg4b, Atl2, Atp13a1, Atp2c2, Atp5mk, Atp5po, Atp6ap1l, Atp6v1b1, Atxn2l, Atxn7l2, Aup1, Axl, B020011L13Rik, B9d1, Bacc1, Baiap2l2,
Baiap3, Bbs5, BC017158, Bcl2l12, Bcs1l, Bglap, Bglap2, Bglap3, Blmh, Blnk, Borcs8, Brat1, Brd2, Brf1, Bricd5, Bsdc1, Btg4, C1qbp, C1qtnf6, C1qtnf9, C5ar1, C8g, Ca5a, Cabin1, Cacna1e,
Cad, Caml, Capn10, Capn3, Cars2, Casp1, Casp9, Casq1, Catsperg1, Catsperg2, Catsperh, Cav1, Ccdc12, Ccdc120, Ccdc142, Ccdc15, Ccdc154, Ccdc159, Ccdc22, Ccdc24, Ccdc30, Ccdc33, Ccdc57, Ccdc61, Ccdc74a,
Ccdc78, Ccdc85a, Ccdc88a, Ccdc88b, Ccdc88c, Ccdc9b, Ccnl2, Ccr7, Ccs, Cd34, Cdh2, Cdk10, Cdk11b, Cdk20, Cdk5r2, Cdk5rap3, Celf2, Cenpt, Cep164, Cep170, Cep43, Cerkl, Ces4a, Cfap119, Cfap44,
Cfap70, Cfp, Chat, Chd7, Chic2, Chkb, Chlsn, Chmp2b, Chrd, Chtf18, Chtop, Cldn15, Clk2, Clk3, Cnot3, Cntrob, Cog4, Cog7, Col1a1, Col27a1, Commd3, Comtd1, Cops7b, Coq4, Coq8b,
Cox6a2, Cpsf1, Cpsf7, Cpt1b, Cpxm2, Cracd, Cramp1, Creb5, Creld1, Crip1, Crip3, Crlf2, Crmp1, Crocc, Crtc1, Crygs, Csad, Ctbp1, Ctc1, Ctcfl, Ctu1, Cul2, Cul7, Cul9, Cxxc1,
Cyhr1, Cyp2d10, Cyp2d11, Cyp2d12, Cyp2d22, Cyp2d26, Cyp2d34, Cyp2d40, Cyp2d9, Cyth2, D2hgdh, Dalrd3, Dbnl, Dcaf5, Dcaf6, Dcakd, Dcbld2, Dchs1, Dcst2, Dcun1d4, Ddx49, Ddx56, Dedd2, Def8, Defb20,
Dennd6b, Dera, Dffb, Dglucy, Dhx34, Dlec1, Dlst, Dmap1, Dmrta2, Dmtf1, Dmtf1l, Dmtn, Dna2, Dnah1, Dnah7a, Dnah7b, Dnah7c, Dnase1, Dnase1l2, Dner, Dnmt3a, Doc2a, Dph1, Dph7, Drc11,
Drc12, Drc3, Drc4, Drg2, Duox1, Dusp28, Dut, Dzank1, E4f1, Echdc2, Eef1g, Efcab12, Efhc1, Egfl8, Egln2, Eif4g1, Elmod3, Eme2, Endov, Engase, Enho, Enkd1, Eno3, Entpd6, Eola1,
Epcip, Epor, Erbb3, Faah, Faap100, Fam111a, Fam193b, Fam227a, Fam228b, Fam3a, Fam89b, Fam90a1a, Fam90a1b, Fam98c, Fancc, Fastk, Fat4, Fbf1, Fblim1, Fbn2, Fbrs, Fbxl19, Fbxl8, Fcamr, Fcsk,
Fem1a, Fem1al, Fes, Fgf17, Fhad1, Fhip1b, Fhip2b, Fiz1, Flnb, Frs3, Fuz, Gabbr1, Gabpb2, Gak, Galns, Galt, Gatd1, Gdpd3, Gemin8, Gga1, Gga3, Ggt7, Ghitm, Gigyf1, Glis3,
Glud1, Gmppa, Golga4, Gpr137, Gpr25, Gps2, Gpt, Gramd1c, Gramd4, Grik4, Grin3b, Gripap1, Grm6, Gtf3c5, Gtpbp6, Hacd2, Haghl, Has3, Haus2, Haus5, Hdac10, Hdac6, Helz, Hemk1, Hemk2,
Hexd, Hexim2, Hgs, Hinfp, Hmbox1, Hmgb3, Hook2, Hp1bp3, Hpcal4, Hpn, Hrct1, Hs6st2, Hsd17b1, Hsf4, Hypk, Ica1, Id2, Idh2, Idua, Ift140, Ift172, Ift20, Il18bp, Impa2, Ing5,
Ino80e, Inpp5b, Inpp5e, Ints1, Ints11, Ints3, Irf3, Irf4, Irf9, Irs1, Itfg2, Itgb4, Itsn1, Izumo4, Jmjd4, Josd2, Jrk, Kat2a, Katnal2, Kbtbd12, Kbtbd8, Kcna4, Kcnh5, Kcnip2, Kcnq2,
Kctd1, Kctd13, Kctd16, Kdm4c, Khdc4, Kifc2, Klc1, Klc4, Klhdc4, Kmt5c, Kptn, Krabd3, Ksr2, L1cam, L3mbtl1, L3mbtl2, Lactb2, Lcn12, Lcn9, Ldlrap1, Leap2, Lemd2, Lenep, Leng8, Lepr,
Lhx4, Lime1, Llgl2, Lmf2, Lmntd2, Lpgat1, Lpin3, Lrrc10, Lrrc14, Lrrc27, Lrrc37a, Lrrc45, Lrrc51, Lrrc75b, Ltbp3, LTO1, Luc7l, Ly6g6f, Lypd6, Lztr1, Maea, Mamdc4, Map1lc3b, Map2k7, Map3k10,
Mapk8ip1, Mapk8ip3, Matcap1, Mau2, Max, Mbd1, Mbd3, Mcrip2, Mdga1, Med24, Mef2b, Meis3, Men1, Metap1d, Mettl25b, Mettl26, Mettl3, Mettl5, Mib2, Miga2, Mknk1, Mks1, Mllt10, Mllt6, Mmp14,
Mmp23, Mogs, Mok, Morn1, Mov10, Mpl, Mpv17, Mrc2, Mri1, Mrnip, Mroh1, Mrpl38, Mrpl39, Mrps15, Mrps25, Msantd2, Msh4, Mss51, Mst1, Mta1, Mtg1, Mtg2, Mthfd2l, Mthfsd, Mus81,
Mustn1, Mutyh, Mxd3, Myb, Mybpc3, Myh7b, Myl9, Myo15a, Myo15b, Myo7b, Nadsyn1, Nagpa, Napsa, Nat9, Nav1, Nbeal2, Ncan, Ncdn, Ncoa5, Ncr1, Ndor1, Neil1, Nek8, Nelfcd, Neurl4,
Neurod1, Nfatc1, Nfatc4, Nfe2l1, Nfkbid, Niban3, Nisch, Nme8, Nol12, Nol3, Nol4, Npdc1, Npepl1, Nphp4, Nphs1, Nprl2, Nprl3, Nr1h3, Nr2e1, Nr2f1, Nr2f2, Nrep, Nsmce2, Nsun6, Numbl,
Nup188, Nxf1, Ofd1, Ogfod3, Ogg1, Oma1, Or10a2, Or10a3, Or10a3b, Or10a3m, Or10a3n, Or10a48, Or10a49, Or10a5, Osbpl7, Otog, P4htm, Pabpc1l, Pacs2, Pacsin2, Padi1, Pagr1a, Pagr1b, Pam16, Pan2,
Papln, Parp10, Parp6, Paxx, Pcbp4, Pced1a, Pcgf3, Pcsk4, Pdcd11, Pde1b, Pde9a, Pdia2, Pdyn, Peli3, Pex6, Pfn4, Pgghg, Phka2, Phkg2, Phpt1, Phykpl, Pidd1, Pigq, Pik3cg, Pik3r3,
Pkd1, Pla2g4b, Pla2g6, Plat, Plekhn1, Pls3, Plxna3, Pnkp, Pnpla3, Pnpla6, Pnpla7, Pofut2, Pogz, Pold1, Poll, Polr1b, Polr2h, Pomgnt1, Pomt2, Ppargc1b, Ppm1h, Ppox, Ppp1r13b, Ppp1r16a, Ppp1r37,
Ppp1r3e, Ppp1r9b, Ppp2r3d, Ppp6c, Ppp6r2, Ppt2, Prap1, Prcd, Prickle4, Prmt7, Proca1, Prom2, Prpf3, Prr12, Psmg4, Pspn, Ptcd3, Ptov1, Ptpn11, Ptpn5, Ptpro, Pyroxd2, Qrich2, Qtgal, Qtrt1,
Rab1a, Rab24, Rab30, Rab40c, Rab44, Rab4b, Rabep2, Rabl2, Rad52, Ralgds, Rapgef3, Rbck1, Rbm10, Rbm14, Rbm19, Rbm39, Rbm4b, Rbm5, Rbm6, Rcan3, Rccd1, Rce1, Rcor3, Recql4, Recql5,
Rex1bd, Rfng, Rfx1, Rgl2, Rgl3, Rgs11, Rhobtb2, Rhot2, Rhpn1, Rictor, Rims2, Rin2, Ring1, Rnase10, Rnaseh2c, Rnf207, Rnf215, Robo3, Rrp36, Rsrp1, Runx1, Sall1, Sars2, Scamp4, Scrib,
Scrt1, Scx, Sdr39u1, Sec31b, Serinc2, Setd3, Setd4, Sez6l2, Sf1, Sfi1, Sfrp1, Sftpb, Sgip1, Sgsm3, Sh2b1, Sh3glb1, Sh3glb2, Shank1, Shc1, Shroom1, Skic2, Slc12a9, Slc16a8, Slc17a3, Slc19a1,
Slc23a3, Slc25a14, Slc26a6, Slc27a1, Slc27a5, Slc28a1, Slc35e2, Slc35h1, Slc39a5, Slc46a3, Slc49a3, Slc68a1, Slc6a9, Slc75a1, Slc7a6, Slc7a8, Slc7a9, Slc9a3, Slitrk4, Smad2, Smg9, Smoc1, Smpd3, Smpd4, Snapc4,
Snca, Snrnp70, Sp3, Sp8, Spaca6, Spata33, Sphk2, Spidr, Spin2d, Spin2e, Spin2f, Spin2g, Sppl2b, Spred3, Sprn, Spry2, Srcin1, Srrm2, Srsf11, Srsf6, Ssty1, Ssty2, Stac2, Stag3, Stard3,
Stat6, Stk11ip, Stk25, Stk36, Stx16, Sult5a1, Supt7l, Svil, Swi5, Syce1, Sympk, Syncrip, Syne2, Syne4, Syngap1, Syngr1, Syt17, Syt2, Tab1, Taf1, Taf1c, Tarbp2, Taz, Tbc1d14, Tbc1d17,
Tbcd, Tbck, Tbx1, Tcf4, Tcf7l2, Tcirg1, Tead2, Tecpr1, Tektip1, Telo2, Ten1, Tepsin, Tex22, Tfap2e, Tfeb, Thop1, Tjap1, Tjp2, Tmco6, Tmem107, Tmem143, Tmem175, Tmem18, Tmem229a, Tmem234,
Tmem260, Tmem42, Tmem94, Tmod3, Tmub2, Tnfrsf14, Tnk2, Tnxb, Tob1, Tonsl, Tor2a, Tpcn1, Tpst2, Tradd, Traf1, Trank1, Trappc5, Trim13, Trim34a, Trim34b, Trim41, Trim46, Trim52, Trim6, Trim65,
Triqk, Trmt1, Trmt2a, Trmu, Tsc2, Tsen54, Tsnaxip1, Tspan10, Tspoap1, Tspyl2, Ttc21a, Ttll3, Tubgcp6, Tyk2, Tysnd1, Tyw3, U2af1l4, Ubap1, Ubap1l, Ubb, Ubqln2, Ubqlnl, Ubr4, Ubxn11, Uckl1,
Ucn, Ulk3, Unc5d, Unk, Upf1, Uqcc1, Use1, Usf2, Usp21, Usp32, Usp39, Usp40, Usp49, Vamp7, Vars2, Vbp1, Vcf2, Vill, Vmac, Vps26a, Vps53, Vps9d1, Washc1, Wbp1, Wdr13,
Wdr24, Wdr27, Wdr59, Wdr6, Wdr83, Wdr90, Wrap73, Xkr9, Xrcc3, Yjefn3, Yju2b, Zbtb17, Zbtb48, Zbtb7a, Zbtb8b, Zcwpw1, Zdhhc8, Zfp13, Zfp141, Zfp148, Zfp202, Zfp276, Zfp316, Zfp335, Zfp341,
Zfp386, Zfp414, Zfp444, Zfp511, Zfp523, Zfp524, Zfp558, Zfp580, Zfp653, Zfp667, Zfp688, Zfp692, Zfp719, Zfp78, Zfy1, Zfy2, Zfyve19, Zfyve27, Zglp1, Zmiz2, Zmym3, Zswim7
